# ZNF57 (zinc finger protein 57)

Organism: Homo sapiens
Source: ChEA3 tissue library, urinary
Content: genes co-expressed with the factor in samples of this tissue

Co-expressed genes (300):
RP11-27I1.4 TSTD3P LA16C-306E5.2 RP11-343C2.9 RP11-96L14.7 SUGT1P1 NDUFV2P1 SYNJ2BP-COX16 FAM187B2P GLUD1P3 C1QTNF9B SMURF2P1 RP5-937E21.8 XX-FW81066F1.2 MIPEPP3 RP4-614O4.11 RP11-23J9.6 ADAM21 CTD-2285G11.1 BMS1P21 RP11-193F5.4 WASHC2FP SRP54-AS1 MRPS31P4 PGBD4P3
DEFB109D RP11-104G3.2 AC243587.1 HMGN2P5 RP11-505K9.4 RP11-403I13.9 AC018804.6 PFN1P3 FAM86FP RP11-407P15.1 AP002884.2 PKD1L3 AC213203.1 RP11-1223D19.2 RP11-369J21.13 ZNF705EP BMS1P7 CTD-2313N18.7 RP11-508N22.9 SPTLC1P1 GS1-259H13.13 SIGLEC22P RP11-77K12.5 TRGV1 AC023908.1
LGALS9DP H3P4 OR52V1P MRPL35P3 RP11-727A23.1 AC090958.5 UCHL3 REP15 MISFA RP11-84A14.6 AC016582.2 RP11-73B2.6 RP11-236F9.2 RIOX1 PTCHD3P1 RP11-119D9.4 PPP1R2P1 ALX3 TEX12 CCL27 CCDC192 RP11-50E11.2 GLUD1P2 RPL23AP53 RP11-403F21.4
AC130709.1 CTXN2 RP1-302G2.5 YTHDF3 TRGV3 ANTXRLP1 RPS4XP16 AC055876.1 RP11-697N18.3 RP11-157L3.6 RP11-474N8.9 LMO7DN CR848007.2 XXBAC-BPG181B23.6 RAB40AL OR6E1P AC007272.3 RP11-213G2.1 RP11-23J9.7 OR2A1 RP11-402G3.5 RP11-262H14.11 STRIP1 NUDT7 RP11-382B18.5
ULK4P2 TEX21P AGAP10P MBLAC1 PGA5 PRSS51 BTNL10P ZBTB45P1 RP11-123K3.4 RP11-586K12.13 RP11-885B4.2 OR5BK1P IDSP1 FAM238A ZNRF2P2 C16orf46 ST7 C14orf180 RP3-465N24.5 RP11-119F19.4 RP11-402G3.3 PFN1P4 CYP2G1P RP3-511B24.5 FAM86HP
RP11-58C22.1 PHF24 E2F4 OR52H2P CYP4F25P RP11-301M17.1 RP11-403P17.5 OR5AH1P RNASE3 RP11-605P22.1 ENPP7P1 CCDC196 PFN1P6 RP11-453E17.3 RPL23AP51 HMGN2P28 ZNF705A PPP1R2 TRGV2 ANKRD62P1 RPS10P2 RP11-756A22.7 RP11-100G15.10 RP11-266K4.1 VPS11
HNRNPA1P7 UBXN8 TRIM26BP PARP4P3 BMS1P12 PFN1P8 NPPA CDIPTOSP GLUD1P6 FAM91A1 SLC30A5 RPS21P4 TBC1D26 RFPL1 ESRRAP2 CATSPERZ RP11-763B22.3 OVCA2 HCG27 RP11-81A22.5 AP003419.11 AC010547.9 PSPC1P1 RP5-875O13.6 AC004381.8
RP11-475I24.9 MBL1P FSIP1 EEF1DP2 TPTE2P3 RPSAP41 RP11-10K17.3 TDH CEP164P1 AC144568.4 CH17-13I23.3 MICE RP11-134E15.1 RP13-210D15.4 RP11-214K3.25 RP11-134G8.6 SERGEF GCSHP3 ACOT6 RP1-172H20.4 SCAMP1 RPS3AP34 TAS2R12P AC131097.4 RP11-795F19.5
AC092835.2 HMGN2P27 AGAP13P RP11-303G3.6 RP11-322E11.6 RP11-146B14.1 GJA9 KRTAP5-2 RNASE4 CTD-2666L21.1 OR3A3 RP11-15H20.8 OR7E47P CTC-295J13.3 AC005779.2 RP11-204M4.2 OR51K1P RP11-113D6.10 RP11-727A23.8 CHRM1 NR2E3 FAM187A NRN1L GOLGA8M ZBTB32
RP11-340E6.1 RP11-903H12.5 RP11-506K19.1 ANG AC027682.1 SPDYE18 VMA12 ADAM20P1 RP11-343C2.7 CLDN34 PDXDC1 RNASE2 PDE4DIPP4 RP11-111F5.5 BMS1P4 RP13-33H18.1 DEFB109B IFNWP19 HCG22 RP11-100G15.12 RP11-295P9.13 GPR79P ENPP7P3 KRT18P12 SAPCD1
HSFY2 AC093724.2 IQCH RP11-55J15.2 IGKJ2 FAM86B2 ULK4P1 SMIM10L2B RP11-244K5.6 RP11-472I20.5 HMGB1P35 RPL23AP34 RP11-848G14.2 HLA-J AC007389.1 RP11-346J10.2 SAA2-SAA4 OR2A42 MRPL36 RP11-404P21.9 RP3-461F17.3 BEND3P3 VENTXP6 RP11-12A20.13 RP11-12A20.11
HMGN2P36 ANKRD18CP POM121L9P RP11-274B21.13 KDM8 NINJ2 LILRA3 RP11-141C7.5 LRRC37A6P PARG GPN1 WASHC2EP RP11-98L12.2 UBE2Q2P16 NOL12 RP4-777O23.3 ULK4P3 ZNF174 OR2C3 ARSLP1 RP11-458D21.5 RP11-643G16.4 FADD IGHE KCNK4
